Organism: Homo sapiens
Source: Harmonizome dataset PFOCR Pathway Figure Associations 2024
Set type: pathway
Association: protein-pathway associations extracted from figures in published literature
Measurement: association by literature curation

Genes (7):
- ADCY2 (adenylate cyclase 2)
- EGR2 (early growth response 2)
- OLIG1 (oligodendrocyte transcription factor 1)
- PRKAA2 (protein kinase AMP-activated catalytic subunit alpha 2)
- GNAO1 (G protein subunit alpha o1)
- POU3F2 (POU class 3 homeobox 2)
- POU3F1 (POU class 3 homeobox 1)

Gene set: PMC10854112__F10
Schematic showing the preliminary mechanism of Gnao1 in SCs regulating SC differentiation and myelination (Pathway Figure Optical Character Recognition, )
Study: PMC10854112
Link: https://pfocr.wikipathways.org/figures/PMC10854112__F10.html
